GO term: C5L2 anaphylatoxin chemotactic receptor binding
Species: Rattus norvegicus
Database: Gene Ontology annotations
Description: Binding to a C5L2 anaphylatoxin chemotactic receptor.
Identifier: GO:0031715
Parent terms: is a C5a anaphylatoxin chemotactic receptor binding
Aspect: molecular function
Evidence codes: ISO sequence orthology; ISS sequence or structural similarity

Genes annotated directly (1):
- C3 (complement C3): enables, ISS; ISO
